Organism: Arabidopsis thaliana
Source: Gene Ontology annotations
Aspect: biological process
Evidence codes: IBA biological aspect of ancestor; IEA electronic annotation

Genes annotated directly (2):
- ATERDJ2A (DnaJ / Sec63 Brl domains-containing protein): involved in, IBA
- ATERDJ2B (DnaJ / Sec63 Brl domains-containing protein): involved in, IBA

Genes annotated directly: involved in, IEA (9):
AT5G49500, AT1G48900, AT1G48160, AT5G66970, ATHSRP54A, CPSRP54, CPFTSY, AT4G30600, AT2G43640

Genes annotated directly: involved in, IEA; IBA (4):
AT5G61970, AT1G67650, AT1G67680, AT3G49100

Further genes annotated to more specific terms (8):
- AT1G78720 (SecY protein transport family protein)
- SEC61 BETA (Preprotein translocase Sec, Sec61-beta subunit protein)
- AT1G15405 (ncRNA)
- AT5G60460 (Preprotein translocase Sec, Sec61-beta subunit protein)
- SCY2 (SecY protein transport family protein)
- AT2G34250 (SecY protein transport family protein)
- SCY1 (SECY homolog 1)
- AT3G60540 (Preprotein translocase Sec, Sec61-beta subunit protein)

GO term: SRP-dependent cotranslational protein targeting to membrane
The targeting of proteins to a membrane that occurs during translation and is dependent upon two key components, the signal-recognition particle (SRP) and the SRP receptor. SRP is a cytosolic particle that transiently binds to the endoplasmic reticulum (ER) signal sequence in a nascent protein, to the large ribosomal unit, and to the SRP receptor in the ER membrane.
Identifier: GO:0006614
Synonyms: SRP-dependent cotranslational membrane targeting; SRP-dependent cotranslational protein-membrane targeting
Parent terms: is a cotranslational protein targeting to membrane; is a protein targeting to ER
Child terms with annotated genes: SRP-dependent cotranslational protein targeting to membrane, translocation (11); SRP-dependent cotranslational protein targeting to membrane, signal sequence recognition (2)
